Relations of Homo sapiens PITPNM1 in curated interaction databases, through Pathway Commons

PITPNM1 interacts with APEX1 (BioGRID) [PMID 28986522]; CDK1 (BIND/BioGRID/HPRD) [PMID 15125835]; CSNK2A2 (IntAct/BioGRID) [PMID 26496610]; FGD1 (IntAct/BioGRID) [PMID 26496610]; MAPT (IntAct) [PMID 35063084]; PLK1 (BIND/BioGRID/HPRD) [PMID 15125835]; PTK2B (BioGRID/HPRD) [PMID 10022914]; RHOA (BIND/HPRD) [PMID 15125835]; RIGI (BioGRID) [PMID 32513696]; TFCP2 (IntAct/BioGRID) [PMID 25416956]; TRIM25 (BioGRID) [PMID 29117863]; VAPA (IntAct/BioGRID) [PMID 26496610, 28514442, 33961781, 35271311]; VAPB (IntAct/BioGRID) [PMID 23736259, 24885147, 26186194, 28514442, 33961781, 35271311].